increased hematopoietic cell number
Mus musculus, Mouse Genome Informatics, Mammalian Phenotype annotations of single-gene genotypes

greater than expected number of cells of the hematopoietic lineage

Identifier: MP:0011181
Synonyms: increased haematopoietic cell number
Parent terms: is a abnormal hematopoietic cell number
Child terms with annotated genes: increased leukocyte cell number (1508); increased hematopoietic stem cell number (42); increased dendritic cell number (61); increased myeloid cell number (362)
Further genes annotated only to more specific terms: 1758

Genes whose perturbation gives this phenotype (3):
- Lmbr1l (limb region 1 like): Lmbr1l<em1Btlr>/Lmbr1l<em1Btlr> PMID:31073040
- Ociad1 (OCIA domain containing 1): Ociad1<tm1.1Msin>/Ociad1<tm1.1Msin> PMID:30952670
- Phf19 (PHD finger protein 19): Phf19<tm1.1Ldc>/Phf19<tm1.1Ldc> PMID:32821835
